Gene list: cardioblast migration
Species: Homo sapiens
Database: Harmonizome dataset GO Biological Process Annotations 2023
Description: The orderly movement of a cardiac progenitor cell to form the heart field. Cardiac progenitor cells are non-terminally differentiated, mesoderm-derived cells that are committed to differentiate into cells of the heart. A cardioblast is a cardiac precursor cell. It is a cell that has been committed to a cardiac fate, but will undergo more cell division rather than terminally differentiating. (Gene Ontology, GO_0003260)
Link: http://amigo.geneontology.org/amigo/term/GO_0003260
Set type: biological process
Association: gene-biological process associations from curated gene annotations
Measurement: association by literature curation

Genes (1):
MESP1
